Organism: Xenopus laevis
Source: Gene Ontology annotations
Aspect: molecular function
Evidence codes: IEA electronic annotation

Genes annotated directly: enables, IEA (4):
- prcp.L (prolylcarboxypeptidase L homeolog)
- prcp.S (prolylcarboxypeptidase S homeolog)
- prss16.L (serine protease 16 L homeolog)
- prss16.S (serine protease 16 S homeolog)

Further genes annotated to more specific terms (5):
cpvl.L ctsa.L scpep1.L tpp2.L tpp2.S

GO term: serine-type exopeptidase activity
Catalysis of the hydrolysis of a peptide bond not more than three residues from the N- or C-terminus of a polypeptide chain by a catalytic mechanism that involves a catalytic triad consisting of a serine nucleophile that is activated by a proton relay involving an acidic residue (e.g. aspartate or glutamate) and a basic residue (usually histidine).
Identifier: GO:0070008
Parent terms: is a serine-type peptidase activity; is a exopeptidase activity
Child terms with annotated genes: serine-type carboxypeptidase activity (5); tripeptidyl-peptidase activity (2)
